sperm flagellum assembly
Canis lupus familiaris, Gene Ontology annotations

The assembly and organization of the sperm flagellum, the microtubule-based axoneme and associated structures that are part of a sperm flagellum (or cilium).

Identifier: GO:0120316
Parent terms: is a developmental process involved in reproduction; is a motile cilium assembly; part of spermatid development; part of flagellated sperm motility
Child terms with annotated genes: sperm axoneme assembly (27); sperm mitochondrial sheath assembly (4)
Aspect: biological process
Evidence codes: IBA biological aspect of ancestor; IEA electronic annotation

Genes annotated directly: involved in, IEA (8):
- CCDC146 (coiled-coil domain containing 146)
- CCDC181 (coiled-coil domain containing 181)
- CFAP54 (cilia and flagella associated protein 54)
- DZIP1 (DAZ interacting zinc finger protein 1)
- IFT81 (intraflagellar transport 81)
- LOC119881789 (profilin-4)
- LRRC46 (leucine rich repeat containing 46)
- YIF1B (Yip1 interacting factor homolog B, membrane trafficking protein)

Genes annotated directly: involved in, IBA (4):
- DNAH12 (dynein axonemal heavy chain 12)
- DNAH7 (dynein axonemal heavy chain 7)
- DNAH3 (dynein axonemal heavy chain 3)
- CFAP61 (cilia and flagella associated protein 61)

Further genes annotated to more specific terms (26):
CFAP65 BBOF1 MEIG1 TBC1D21 MNS1 CFAP20 ZMYND12 TPGS1 CFAP97D1 SPAG6 CFAP206 CFAP43 CFAP44 DRC7 ARMC12 TTLL5 CFAP157 CFAP47 GK2 ARMC2 TTC12 A0A8I3RSS6 DRC9 CEP131 SPEF2
DNAH1
